nau (nautilus)
Drosophila melanogaster, TFLink, small-scale evidence

Targets (1):
- kn (knot): experimental interaction detection [REDfly]; PMID 20965965, 20056681
